Organism: Homo sapiens
Source: Probes & Drugs

Targets (7):
- CDK2 (cyclin dependent kinase 2): cellular pActivity 7.29
- CCNB1 (cyclin B1): cellular pActivity 6.38
- GRK2 (G protein-coupled receptor kinase 2): cellular pActivity 8.7
- CDK1 (cyclin dependent kinase 1): cellular pActivity 6.38
- CCNE1 (cyclin E1): cellular pActivity 7.29
- CDK3 (cyclin dependent kinase 3): cellular pActivity 7.35
- AURKA (aurora kinase A): cellular pActivity 6.64

Compound: PD085026
